# CCR4-NOT complex

Organism: Aspergillus nidulans FGSC A4
Source: Gene Ontology annotations
Aspect: cellular component
Evidence codes: IBA biological aspect of ancestor; IEA electronic annotation

The Ccr4-Not complex is an eukaryotically conserved deadenylase that can initiate cytoplasmic mRNA decay, and reduce translation by releasing poly(A)-binding protein (Pab1/PABPC1). Ccr4-Not contains seven core subunits, including two poly(A)-specific exonucleases, Ccr4/CNOT6/CNOT6L and Caf1/Pop2/CNOT7/CNOT8.

Genes annotated directly (2):
- ANIA_10228 (CCR4-NOT core ubiquitin-protein ligase subunit MOT2): part of, IBA; IEA
- ccr4: part of, IBA; IEA

Genes annotated directly: part of, IEA (4):
ANIA_06512, ANIA_04585, ANIA_07628, ANIA_03669

Further genes annotated to more specific terms (2):
- ANIA_04965 (CCR4-NOT core subunit CDC39)
- ANIA_05898 (CCR4-NOT core subunit CDC36)

Identifier: GO:0030014
Parent terms: is a intracellular protein-containing complex
Child terms with annotated genes: CCR4-NOT core complex (6)
